# regulation of cell cycle

Organism: Schizosaccharomyces pombe
Source: Gene Ontology annotations
Aspect: biological process
Evidence codes: IBA biological aspect of ancestor; IEA electronic annotation; NAS non-traceable author statement

Any process that modulates the rate or extent of progression through the cell cycle.

Genes annotated directly (6):
- toc1 (Tor complex Tor2-interacting protein 1): involved in, NAS PMID:18076573
- wat1 (TOR complex subunit Wat1): involved in, NAS PMID:18076573
- mip1 (WD repeat-containing protein): involved in, NAS PMID:18076573
- tco89 (TORC1 subunit Tco89): involved in, NAS PMID:18076573
- tor2 (TORC1 serine/threonine protein kinase Tor2): involved in, NAS PMID:18076573
- csk1 (cyclin-dependent kinase-activating kinase Csk1): involved in, IBA; IEA

Genes annotated directly: involved in, IBA (10):
bir1, cdc2, cdr2, cka1, csn5, mcs6, SPOM_SPAC18B11.11, ssp1, tsc1, tsc2

Genes annotated directly: involved in, IEA (5):
cdk9, lsk1, puc1, cdk11, srb10

Complexes and other annotated entities (3):
- Carboxy-terminal domain protein kinase complex: involved in, IEA
- Positive transcription elongation factor B complex, cdk9-pch1: involved in, IEA
- TORC1 serine/threonine protein kinase complex: involved in, NAS PMID:18076573

Further genes annotated to more specific terms (188):
ada2, alm1, apc11, apc2, apc5, arf6, ark1, ase1, asp1, atf1, bub1, bub3, byr1, byr4, cdc10, cdc11, cdc13, cdc14, cdc16, cdc25, cdc42, cdc45, cdc7, cdr1, cds1,
cdt1, cek1, cgs2, chk1, cig1, cig2, clg1, clp1, clr6, cmk1, cmk2, crb2, crs1, csi1, ctp1, cut12, cut2, cut23, cut4, cut9, dad1, dad3, dfp1, dhp1, dis2,
dma1, dnt1, dsk1, elg1, eme1, etd1, fin1, fkh2, gcn1, gcn2, gef1, gsk3, gtr1, gtr2, hcn1, hhp1, hhp2, hsk1, hta1, hta2, hus1, igo1, imp1, its3, kin1,
klp5, klp6, les1, lkh1, mad1, mad2, mad3, mat1-Mi, mcs4, mdb1, mei2, mei3, mei4, mek1, mes1, mfr1, mik1, mob1, mph1, mpr1, mrc1, mre11, mug27, mus81, nbs1,
nif1, nuc2, nup60, nur1, pab1, par1, par2, pas1, pat1, pck1, pdk1, pef1, pic1, pim1, pit1, pka1, plo1, pmk1, pof3, pom1, pom2, pop2, ppa2, ppb1, ppc89,
pph3, ppk18, ppk31, psl1, psy2, pyp3, rad1, rad17, rad24, rad25, rad26, rad3, rad4, rad50, rad9, rem1, res2, rfc2, rfc3, rfc4, rfc5, rga7, rgf2, rgf3, rho1,
rqh1, rum1, scd1, sck2, sds22, sds23, set9, sfr1, shk1, sid1, sid2, sid4, sin1, skp1, slp1, sor1, sos7, spc7, spg1, SPOM_SPAC6B12.13, SPOM_SPBC577.03C, srk1, srw1, ssp2, ssu72,
sty1, swi1, swi3, syt22, tel1, tor1, ubc11, ubc4, ulp1, wee1, wis1, zds1, zfs1

Identifier: GO:0051726
Synonyms: cell cycle modulation; cell cycle regulation; control of cell cycle progression; modulation of cell cycle progression; regulation of cell cycle progression; regulation of progression through cell cycle
Parent terms: is a regulation of cellular process
Regulates: regulates cell cycle
Child terms with annotated genes: regulation of mitotic cell cycle (128); regulation of cell cycle process (191); negative regulation of cell cycle (123); positive regulation of cell cycle (99); regulation of meiotic cell cycle (47)
